Organism: Homo sapiens
Source: ChEA3 tissue library, heart
Content: genes co-expressed with the factor in samples of this tissue

Co-expressed genes (300):
AC007274.5, RP11-616M22.10, CTB-31N19.2, RP11-444C12.1, RP4-560B9.5, SPATA31A5, KRTAP13-4, TSPY4, MAGEB1, ART2BP, RP11-140I16.2, RP11-451H23.2, CDY3P, CDRT15P2, OR9G4, RP11-325M4.2, MTND6P20, MTND4LP31, BRWD1P3, RP11-81M19.1, SLC25A6P6, GARIN3, ELOBP3, NF1P4, RP11-77P16.3,
SNX19P1, CYCSP48, CST13P, HELT, TSPY8, AC010095.6, RP1-37N7.5, RP11-958J22.2, SPATA31A1, RAD23BP2, UBE2WP1, RP11-815J4.5, RP11-21I4.2, RP11-164N20.2, HPRT1P3, RP11-467N20.7, DUX4L17, RP4-724P12.1, CTD-2060F24.1, RP1-85D24.2, PFN3, RP11-393K19.1, RP11-265G8.3, VTA1P2, MTHFD2P2,
OR9K1P, MAGEB16, RP11-575M4.1, HMGB3P11, RP11-758G22.1, TRBJ2-6, IGHVII-31-1, OR6C76, OR2AI1P, RP11-397K18.1, RP11-396C23.3, POU5F1P2, TRIM77, FARSBP1, TMBIM7P, RP11-293G6__B.8, RP11-813N20.2, AP000351.4, DPPA2P2, RP4-785J1.1, RP4-801G22.2, KB-1410C5.4, CTD-2132H18.3, RP11-505O17.1, TRBJ2-4,
MTND5P40, OR5AC4P, OR6C7P, RP11-457P14.6, MED28P2, AC006989.2, AC079199.2, LL22NC03-30E12.13, RP11-325O24.1, RP11-66C24.1, BCRP9, RP11-76H14.5, CTD-2017D15.1, GAPDHP26, OR1M1, RPL12P46, CH17-38B12.4, ARL2BPP2, OR10D3, RP11-178L8.1, SEPHS1P7, RP11-390F10.3, RP11-75A5.1, AC012306.2, RPL31P53,
RP1-253B10.2, AC137527.2, RP11-395B20.2, RP11-325O24.2, RP11-14J7.7, EXOGP1, AC144838.2, IGHV3OR16-12, RP11-417D4.1, RPL21P38, SIGLEC30P, HSPD1P21, AC012075.1, BNIP3P2, CH17-223I5.1, GS1-388B5.5, LL22NC03-22A12.12, OR4D7P, RP11-101K23.1, RP11-175M2.1, RP11-186O14.7, RP11-485B17.5, SMR3A, RP11-552J9.11, TRBV7-5,
MTND1P30, RP11-169I9.2, MTCO3P27, RP11-665C14.1, CDK5P1, RP13-313G19.2, RP4-663N10.3, AP000567.27, GU182352.4, IGKV1OR2-3, RP4-639J15.2, RPS2P25, OR10D5P, RP11-134L4.2, RP11-609L23.3, RP5-1128N12.2, RP11-1113C11.2, AP000351.13, CTD-2533K21.3, RP11-164C12.1, AL050303.12, RPL12P5, KRTAP3-2, RP11-726G23.10, CYP4F9P,
RP11-143E21.1, RP11-22K10.1, RP11-521P1.1, RP11-585K6.2, RP11-688D15.1, RP11-715L17.1, RP13-483F6.2, MTND1P26, AC132479.4, CTD-2008P7.7, CTD-2533K21.1, RP11-338I24.1, LCE1D, ATP5MC1P6, RP11-76E17.1, RP11-513D4.3, RP11-344N17.9, RP4-551E13.2, NAP1L4P2, TRAV8-7, CCDC34P1, SAPCD2P4, CTD-2057J6.2, CKS1BP5, AC011998.4,
RP11-290L1.7, RP11-339D20.1, KRT125P, DEFB112, OR5M4P, RP11-737F10.1, SSX9P, TXNP3, RP11-434J24.2, RP11-46D6.4, APOOP2, RP11-215C7.3, OR10AG1, RP11-108M12.2, RP11-179H18.8, RP11-332E19.1, PSMC1P13, LL22NC03-88E1.18, MTND3P19, OR5H1, OR5M8, OR8J1, RP11-247C2.1, RP11-697E23.1, RP11-712C7.2,
TRMT112P1, CHMP1AP1, AC098592.6, CTD-2347I17.1, EEF1A1P37, AC011753.6, SIAH1P1, RP11-84O12.3, MRPL50P4, RP11-457D20.1, KRTAP9-2, AC010153.3, CTC-457E21.4, DPPA5P2, IGLV3-7, LARP1BP2, LCE4A, OR4A16, PRYP4, RP11-401E14.3, RP11-669M2.2, RP11-707M1.9, RP11-93K22.7, RBMY1B, OR7E43P,
BUD31P1, KRTAP23-1, OR10AH1P, RP11-266I3.8, RP11-345P4.11, AC018717.2, FKBP4P8, RPL30P16, COX6CP4, RP5-1033K19.2, OR6K6, SMC4P1, OR5G5P, CYCTP, ZYG11AP1, OR5AZ1P, B3GNT2P1, MTATP6P4, RP11-1H8.6, SCGB2A1, AC016727.3, TBC1D3P7, OR7E1P, PRPF38AP1, HSPE1P23,
IGHV1OR16-4, MTCO1P47, KB-1582A10.1, FTLP4, RPL7P40, RP11-306K13.1, TUBB8P10, AC007967.3, OR11H12, RBMY1A1, RBMY1D, STMN1P2, AB019438.66, ABC12-47043100G14.2, ABC8-43014700C16.1, ABC9-43961700F1.1, ABHD17AP7, AC004386.3, AC005040.3, AC005042.1, AC005176.3, AC005626.3, AC005794.1, AC006070.12, AC006133.3,
AC006335.10, AC006445.1, AC006499.9, AC007064.29, AC007136.1, AC007322.3, AC007322.5, AC007967.2, AC008622.1, AC008641.1, AC008746.10, AC008984.5, AC008984.6, AC009121.1, AC009237.13, LINC03052, AC009237.6, AC009480.4, AC009491.1, AC009518.3, AC009892.2, AC009969.1, AC010086.5, AC010141.1, AC010141.6

Transcription factor: BARHL2 (BarH like homeobox 2)
